Organism: Homo sapiens
Source: Harmonizome dataset DisGeNET Gene-Disease Associations
Set type: disease
Association: gene-disease associations curated from genetic association studies
Measurement: genetic association by data aggregation from genome-wide association and other genetic association studies

Genes (20):
- APRT (adenine phosphoribosyltransferase)
- BMP2 (bone morphogenetic protein 2)
- CBS (cystathionine beta-synthase)
- JAG1 (jagged canonical Notch ligand 1)
- LAMP2 (lysosome associated membrane protein 2)
- LOC102724560 (cystathionine beta-synthase like)
- MFAP1 (microfibril associated protein 1)
- MT-ATP6 (mitochondrially encoded ATP synthase 6)
- MT-CO1 (mitochondrially encoded cytochrome c oxidase I)
- MT-CO3 (mitochondrially encoded cytochrome c oxidase III)
- MT-CYB (mitochondrially encoded cytochrome b)
- MT-ND1 (mitochondrially encoded NADH dehydrogenase 1)
- MT-ND2 (mitochondrially encoded NADH dehydrogenase 2)
- MT-ND4 (mitochondrially encoded NADH dehydrogenase 4)
- MT-ND4L (mitochondrially encoded NADH 4L dehydrogenase)
- MT-ND5 (mitochondrially encoded NADH dehydrogenase 5)
- MT-ND6 (mitochondrially encoded NADH dehydrogenase 6)
- NDUFS2 (NADH:ubiquinone oxidoreductase core subunit S2)
- PRKAG2 (protein kinase AMP-activated non-catalytic subunit gamma 2)
- TBX2 (T-box transcription factor 2)

Gene list: Preexcitation Syndrome
Link: https://www.disgenet.org/browser/0/1/0/C0032915
